# BACH2 (BACH transcriptional regulator 2)

Organism: Homo sapiens
Source: GTRD 20.06
Method: at least one ChIP-seq meta-cluster of the factor in the promoter, -1000 to +100 bp from the transcription start site

Bound genes (2890):
ABALON, ABCA15P, ABCA6, ABCB9, ABCC3, ABCC5-AS1, ABCE1, ABCF3, ABCG1, ABHD12, ABHD2, ABHD4, ABL1, ABLIM1, ABT1, AC004917.1, AC005256.1, AC005540.1, AC005618.1, AC005757.1, AC006058.3, AC006449.6, AC006483.2, AC006581.1, AC007601.2,
AC007663.3, AC007950.2, AC008280.3, AC008572.1, AC008622.2, AC008966.2, AC009495.3, AC009630.2, AC009812.1, AC010327.5, AC010333.3, AC010504.1, AC010542.2, AC010761.6, AC011466.1, AC012181.2, AC012676.3, AC015726.2, AC015819.2, AC015911.2, AC016526.4, AC017104.1, AC020551.1, AC022509.4, AC022726.2,
AC023510.1, AC025031.4, AC026401.2, AC026471.4, AC026691.1, AC026803.2, AC034102.3, AC044849.1, AC048344.4, AC051619.8, AC061975.1, AC067930.1, AC068196.1, AC068295.1, AC068389.2, AC069213.1, AC074050.2, AC074327.1, AC079171.1, AC079305.1, AC083900.1, AC084018.2, AC087289.5, AC087388.1, AC090587.2,
AC090957.1, AC091271.1, AC091814.1, AC091965.1, AC093010.2, AC093424.1, AC093512.1, AC096992.2, AC099482.1, AC099541.1, AC103702.1, AC104653.2, AC105105.1, AC109462.1, AC114489.1, AC123595.2, AC127002.2, AC131971.1, AC133961.1, AC134349.1, AC135048.3, AC135279.4, AC135782.3, AC139887.1, AC233976.1,
AC242426.2, AC242426.3, AC243585.2, AC243960.1, AC243965.2, AC254633.1, ACAD11, ACADVL, ACAP3, ACE, ACO2, ACOX1, ACOXL, ACOXL-AS1, ACP3, ACTB, ACTR1A, ACVR1, ACVR2B, ACYP2, ADAM15, ADAM28, ADAM8, ADAM9, ADAMTS7P4,
ADAT2, ADCK2, ADCY7, ADGRB2, ADGRE3, ADGRG1, ADGRG5, ADO, ADPGK, ADRM1, AF111167.1, AF127936.1, AFF1, AFG3L2, AGA, AGL, AGR2, AHCYL1, AHNAK, AIDA, AIFM2, AIM2, AJ009632.2, AK5, AKAP13,
AKAP2, AKIRIN2, AKNA, AKR1B1, AKT1S1, AL008635.1, AL022313.4, AL022328.3, AL031118.1, AL121845.4, AL121906.1, AL121985.1, AL132857.1, AL136131.3, AL137784.2, AL158055.1, AL158211.2, AL158817.1, AL160004.1, AL161937.1, AL162311.3, AL162591.2, AL353622.2, AL355076.2, AL355490.2,
AL359878.1, AL360268.1, AL360270.3, AL365273.1, AL390760.1, AL391863.2, AL392046.1, AL449266.1, AL512506.1, AL512625.2, AL583722.1, AL596094.1, AL645941.1, AL691403.2, ALDH1A2, ALDH3A2, ALDH4A1, ALDH5A1, ALDOA, ALG13, ALG2, ALG3, ALG8, ALOX12P2, ALYREF,
AMBP, AMPD2, AMPD3, AMPH, AMZ2, AMZ2P1, ANAPC10, ANAPC11, ANAPC15, ANAPC2, ANAPC7, ANGEL2, ANKLE2, ANKRD11, ANKRD11-AS2, ANKRD13A, ANKRD28, ANKRD40, ANKS1A, ANP32E, ANTKMT, ANXA2, AOPEP, AP000347.2, AP000786.1,
AP000894.4, AP001107.5, AP001160.2, AP001180.2, AP001189.5, AP001267.4, AP001432.1, AP001625.2, AP003354.2, AP003419.3, AP003469.3, AP004609.1, AP005264.4, AP1B1, AP1G1, AP2B1, AP3M2, AP3S2, AP4B1, APBB1IP, APOBEC3A, APOBEC3B, APOBEC3H, APOBR, APOL2,
APRT, APTX, ARAP1, ARAP2-AS1, ARAP3, ARF4, ARHGAP12, ARHGAP15, ARHGAP17, ARHGAP24, ARHGAP25, ARHGAP31-AS1, ARHGAP44, ARHGAP45, ARHGDIB, ARHGEF2, ARHGEF3, ARHGEF7, ARID1B, ARID5B, ARL16, ARL2, ARL2-SNX15, ARL8B, ARMCX3,
ARMH3, ARRB1, ARRDC1, ARRDC3, ARRDC3-AS1, ARSB, ASAH1, ASAP1, ASAP2, ASB16-AS1, ASB9, ASCC1, ASCC2, ASH2L, ASPSCR1, ATAD2B, ATAD3A, ATF5, ATF6B, ATF7, ATF7-NPFF, ATF7IP, ATG101, ATG16L1, ATG4B,
ATG4C, ATG5, ATMIN, ATP10D, ATP2A2, ATP2B1, ATP2B4, ATP2C1, ATP5MC2, ATP6V0A1, ATP6V1E1, ATP6V1E2, ATP6V1G2, ATP6V1G2-DDX39B, ATP8A1, ATPAF1, ATXN1L, AUTS2, B3GALNT2, B3GNT7, B4GALNT1, B4GALT3, B4GALT5, B4GALT6, BABAM1,
BACH2, BAIAP2, BAIAP2-DT, BANK1, BANP, BATF2, BAZ2A, BBX, BCAN-AS2, BCAR3, BCAS2, BCKDHA, BCKDHB, BCL2, BCL2A1, BCL2L13, BCL3, BCL6, BCL9L, BEND3, BEND6, BEST3, BET1, BHLHE40-AS1, BICD1-AS1,
BIN1, BIRC3, BLK, BLMH, BLNK, BLOC1S2, BLOC1S5, BLOC1S5-TXNDC5, BLZF1, BMF, BMP7, BNIP1, BNIP3P11, BOD1, BOLA1, BPNT1, BPTF, BRCA1, BRD2, BRD9, BRF1, BRF2, BRINP2, BRMS1, BROX,
BRSK1, BRWD1, BSCL2, BSG, BTBD19, BTBD7, BTBD9, BTK, BTLA, BTN2A2, BTN3A2, BTRC, BX284668.6, C11orf71, C11orf98P3, C12orf57, C12orf74, C14orf93, C15orf62, C19orf12, C1GALT1, C1orf198, C1orf216, C22orf39, C2CD2L,
C2CD4A, C3orf86P, C4BPB, C4orf36, C6orf52, CABIN1, CACFD1, CACNA1D, CALR, CAMP, CAND1, CANX, CAPN14, CAPS2, CARD8, CARD8-AS1, CASC3, CASP4, CASP8, CATIP, CATSPERE, CATSPERG, CAV2-DT, CBR1, CBR3,
CBR3-AS1, CBX3, CBX6, CCDC102B, CCDC110, CCDC12, CCDC121, CCDC134, CCDC14, CCDC150, CCDC174, CCDC186, CCDC40, CCDC50, CCDC59, CCDC66, CCDC88A, CCL3, CCL3L3, CCL4, CCNA2, CCNB3, CCNC, CCNE2, CCNI,
CCNL1, CCR1, CCR7, CCSER2, CCT4, CCT5, CCT6B, CD1C, CD1D, CD200R1L, CD274, CD28, CD36, CD44, CD53, CD58, CD63, CD63-AS1, CD68, CD69, CD72, CD79A, CD80, CD81, CD84,
CDC37, CDC42BPB, CDC42SE1, CDC42SE2, CDCA7, CDIP1, CDK11B, CDK14, CDK19, CDK5RAP2, CDK7, CDKL1, CDKN1B, CDON, CDV3, CEACAM21, CEBPB, CEBPB-AS1, CELF2, CENPE, CENPP, CENPW, CEP128, CEP170, CEP192,
CEP250, CEP70, CFAP119, CFAP418, CFDP1, CFLAR, CHCHD2P1, CHD1, CHD1L, CHFR, CHIT1, CHMP3, CHMP7, CHN1, CHRNA6, CHSY1, CIAO3, CIBAR1, CIBAR1-DT, CIITA, CIRBP, CIROZ, CKAP2, CKAP2-DT, CKLF,
CKLF-CMTM1, CLASP1, CLCC1, CLCF1, CLCN3, CLCN7, CLDN14-AS1, CLDN15, CLDND1-AS1, CLEC2D, CLEC7A, CLECL1P, CLIC1, CLIP1, CLIP4, CLK1, CLN3, CLN8, CLN8-AS1, CLPB, CLTC, CNOT7, CNTFR, CNTRL, COA1,
COL19A1, COL9A2, COMMD1, COMMD10, COMMD6, COPE, COPS3, COPS4, COPS5, COQ5, COQ8A, COQ8B, CORO1A, CORO1C, CORO2B, CORO7, COX20, COX7CP3, CPAP, CPEB2, CPEB2-DT, CPEB4, CPED1, CPNE8, CPSF2,
CRACDL, CRACR2B, CREB3L1, CREB5, CREBZF, CREG1, CRELD1, CREM, CRIM1, CRK, CRLF2, CRTAP, CRTC3, CRYGS, CRYL1, CSE1L, CSE1L-DT, CSF1R, CSH2, CSHL1, CSK, CSPP1, CSRP1, CST7, CSTF2T,
CUEDC1, CUEDC2, CWC25, CWC27, CXCR3, CXCR5, CXXC1, CYB561, CYB5R1, CYB5R4, CYBC1, CYP2R1, CYRIB, CYTH1, CYYR1-AS1, DAAM1, DAB2, DANCR, DAP3, DARS1-AS1, DAXX, DBF4B, DCAF6, DCLRE1B, DCP1A,
DDB2, DDHD1, DDR1, DDX18, DDX19A, DDX19A-DT, DDX27, DDX49, DDX59, DEDD, DEDD2, DENND2A, DENND3, DENR, DESI1, DET1, DGAT2L6, DGCR6L, DGKA, DGKD, DGKG, DGKZ, DGLUCY, DHDDS, DHFR,
DHFR2, DHH-AS1, DHX58, DHX8, DICER1, DIPK1A, DIS3L, DLEU1-AS1, DLG1, DLG4, DLG5, DLGAP1-AS6, DLL4, DNAAF3, DNAI1, DNAJB2, DNAJC14, DNAJC2, DNAJC25, DNAJC25-GNG10, DNASE1L3, DNHD1, DNMT1, DNPH1, DOC2A,
DOCK10, DOHH, DOK1, DONSON, DPAGT1, DPH3, DPYSL2, DRAXIN, DSE, DST, DUS2, DUSP10, DUSP16, DUSP22, DUSP6, DYNC1LI1, DYNLRB2, DYRK4, DZANK1, E2F6, EAPP, ECE1, ECE2, ECI2, ECPAS,
EEA1, EEF1A1, EFCAB7, EFNA5, EGF, EGLN3, EGOT, EGR2, EGR4, EHD1, EHD3, EHMT1, EHMT2, EIF1AY, EIF2B3, EIF3A, EIF3B, EIF4A1, EIF4E, EIF4ENIF1, EIF5, EIF5B, EIF6, ELAPOR2, ELF1,
ELL, ELMO1, EMC1-AS1, EMC4, EML3, EMP1, ENDOU, ENO1, ENO1-AS1, ENO2, ENO3, ENSG00000105793, ENSG00000120709, ENSG00000130703, ENSG00000145391, ENSG00000154874, ENSG00000156273, ENSG00000159216, ENSG00000170919, ENSG00000175779, ENSG00000177337, ENSG00000181222, ENSG00000182109, ENSG00000188185, ENSG00000196295,
ENSG00000197099, ENSG00000197943, ENSG00000198948, ENSG00000202360, ENSG00000203709, ENSG00000203804, ENSG00000211674, ENSG00000212127, ENSG00000213033, ENSG00000213172, ENSG00000214145, ENSG00000214264, ENSG00000214900, ENSG00000215067, ENSG00000215105, ENSG00000215154, ENSG00000217159, ENSG00000218596, ENSG00000223546, ENSG00000223635, ENSG00000223946, ENSG00000224063, ENSG00000224157, ENSG00000224187, ENSG00000224220,
ENSG00000224565, ENSG00000224616, ENSG00000224897, ENSG00000224988, ENSG00000225039, ENSG00000225642, ENSG00000225760, ENSG00000225885, ENSG00000226420, ENSG00000226427, ENSG00000226756, ENSG00000226803, ENSG00000226819, ENSG00000227028, ENSG00000227543, ENSG00000227710, ENSG00000227745, ENSG00000227919, ENSG00000227925, ENSG00000228175, ENSG00000228292, ENSG00000228293, ENSG00000228327, ENSG00000228393, ENSG00000228791,
ENSG00000229048, ENSG00000229228, ENSG00000229989, ENSG00000230185, ENSG00000230385, ENSG00000230658, ENSG00000230710, ENSG00000231170, ENSG00000231292, ENSG00000231471, ENSG00000231544, ENSG00000231793, ENSG00000232912, ENSG00000233117, ENSG00000233626, ENSG00000233730, ENSG00000233937, ENSG00000234336, ENSG00000234509, ENSG00000234816, ENSG00000235354, ENSG00000235513, ENSG00000235790, ENSG00000235910, ENSG00000236008,
ENSG00000236269, ENSG00000236591, ENSG00000236617, ENSG00000236894, ENSG00000237154, ENSG00000237298, ENSG00000237352, ENSG00000237945, ENSG00000237955, ENSG00000239524, ENSG00000240050, ENSG00000240790, ENSG00000240875, ENSG00000242444, ENSG00000242736, ENSG00000243280, ENSG00000243300, ENSG00000244039, ENSG00000244879, ENSG00000245261, ENSG00000245330, ENSG00000245768, ENSG00000246334, ENSG00000248347, ENSG00000248571,
ENSG00000248693, ENSG00000248884, ENSG00000248996, ENSG00000249189, ENSG00000249372, ENSG00000249679, ENSG00000249898, ENSG00000251235, ENSG00000253172, ENSG00000253320, ENSG00000253395, ENSG00000253428, ENSG00000253535, ENSG00000253582, ENSG00000253603, ENSG00000253618, ENSG00000253633, ENSG00000253669, ENSG00000253691, ENSG00000253817, ENSG00000253924, ENSG00000254079, ENSG00000254308, ENSG00000254536, ENSG00000254638,
ENSG00000254979, ENSG00000255145, ENSG00000255257, ENSG00000255518, ENSG00000255663, ENSG00000255760, ENSG00000255790, ENSG00000255949, ENSG00000255966, ENSG00000255968, ENSG00000256206, ENSG00000256514, ENSG00000256552, ENSG00000256646, ENSG00000256810, ENSG00000256843, ENSG00000256950, ENSG00000256966, ENSG00000257065, ENSG00000257155, ENSG00000257390, ENSG00000258017, ENSG00000258101, ENSG00000258623, ENSG00000258963,
ENSG00000258999, ENSG00000259003, ENSG00000259084, ENSG00000259115, ENSG00000259161, ENSG00000259251, ENSG00000259375, ENSG00000259712, ENSG00000259747, ENSG00000259775, ENSG00000259867, ENSG00000259953, ENSG00000260148, ENSG00000260213, ENSG00000260233, ENSG00000260404, ENSG00000260479, ENSG00000260498, ENSG00000260519, ENSG00000261471, ENSG00000261553, ENSG00000261575, ENSG00000261645, ENSG00000261725, ENSG00000262001,
ENSG00000262587, ENSG00000262691, ENSG00000262879, ENSG00000263370, ENSG00000263709, ENSG00000263884, ENSG00000263917, ENSG00000264057, ENSG00000264187, ENSG00000264772, ENSG00000266036, ENSG00000266604, ENSG00000266844, ENSG00000267002, ENSG00000267022, ENSG00000267144, ENSG00000267174, ENSG00000267179, ENSG00000267194, ENSG00000267340, ENSG00000267426, ENSG00000267737, ENSG00000268750, ENSG00000268784, ENSG00000268804,
ENSG00000269014, ENSG00000269181, ENSG00000270269, ENSG00000270689, ENSG00000270708, ENSG00000271361, ENSG00000271380, ENSG00000271680, ENSG00000271918, ENSG00000272053, ENSG00000272146, ENSG00000272269, ENSG00000272384, ENSG00000272446, ENSG00000272524, ENSG00000272645, ENSG00000272662, ENSG00000272894, ENSG00000273004, ENSG00000273047, ENSG00000274823, ENSG00000275103, ENSG00000275372, ENSG00000275613, ENSG00000276397,
ENSG00000276678, ENSG00000277108, ENSG00000277496, ENSG00000277967, ENSG00000278400, ENSG00000278861, ENSG00000278862, ENSG00000278863, ENSG00000278962, ENSG00000279048, ENSG00000279155, ENSG00000279243, ENSG00000279283, ENSG00000279306, ENSG00000279620, ENSG00000279775, ENSG00000279865, ENSG00000280010, ENSG00000280129, ENSG00000280326, ENSG00000280440, ENSG00000281760, ENSG00000282682, ENSG00000283467, ENTPD4,
ENTREP1, EPC1, EPHB4, EPM2AIP1, EPN2-AS1, EPOR, EPS8L1, ERAP2, ERCC1, ERICH6, ETFA, ETFBKMT, ETV2, ETV5, ETV6, EVI2B, EVL, EWSR1, EXOC7, EXOSC4, EXOSC5, EZR, EZR-AS1, FAM107B, FAM117A,
FAM168B, FAM219A, FAM228B, FAM53B-AS1, FANCI, FARS2-AS2, FAS, FAT2, FAU, FBN1, FBN1-DT, FBRS, FBXL14, FBXL17, FBXL5, FBXO10, FBXO16, FBXO24, FBXO25, FBXO33, FBXO45, FBXW9, FCAMR, FCHSD2, FCMR,
FCRL1, FCRL2, FCRL4, FCRLA, FCRLB, FCSK, FECH, FERMT3, FERRY3, FGD3, FGD6, FGF11, FGFR1, FGL2, FHIP1B, FHIP2A, FJX1, FLCN, FLI1, FNDC3A, FNTB, FO704657.1, FOS, FOSL2, FOXA1,
FOXN3, FOXN3-AS1, FOXP1, FOXP4, FOXP4-AS1, FPR1, FPR2, FRAT2, FRG1HP, FRMD6-AS1, FSD2, FTSJ3, FTX, FYN, G3BP1, G6PC3, GAB1, GABARAPL1, GADD45A, GALC, GALNT3, GAPDH, GAR1, GAR1-DT, GARS1,
GAS7, GATA2, GATAD2A, GBA1, GBP2, GCLM, GCNT3, GCSAM, GDF15, GDI2, GDPD5, GEMIN8, GFI1B, GFM1, GH1, GH2, GHITM, GHRLOS, GID4, GIHCG, GIN1, GINM1, GIPR, GIRGL, GLA,
GLB1L, GLIPR1, GLIPR1L2, GLRX, GLS, GLS2, GMFB, GNA15-DT, GNAL, GNAS, GNB2, GNB5, GNL1, GNPDA1, GOLGA7, GORASP1, GOT2, GOT2P7, GPAM, GPATCH2, GPCPD1, GPER1, GPI, GPN1, GPNMB,
GPR107, GPR108, GPR132, GPR146, GPR148, GPR183, GPR35, GRAMD1B, GRHPR, GRID2IP, GRIK1-AS3, GRK3-AS1, GRK6, GSAP, GSR, GSTA4, GSTO1, GSTP1, GTF2A1, GTF2H1, GTF2IRD1P1, GTPBP4, GTSE1, GTSE1-DT, GUCD1,
GUSB, GUSBP11, GVQW3, H1-1, H1-2, H1-3, H2AC10P, H2AC12, H2AC13, H2AC17, H2AC20, H2AC4, H2AC6, H2AC7, H2AC8, H2AJ, H2AZ2-DT, H2BC10, H2BC11, H2BC12, H2BC13, H2BC14, H2BC17, H2BC21, H2BC3,
H2BC4, H2BC7, H2BC8, H3C1, H3C10, H3C12, H3C4, H3P1, H3P42, H4C16, H4C2, H4C8, HACD3, HAUS2, HAVCR2, HBS1L, HCG27, HDAC10, HDAC3, HDAC7, HDIP1, HEATR1, HEATR5A, HEATR5A-DT, HECTD1,
HECTD4, HECW2, HELB, HELZ2, HEMGN, HEPH, HERPUD1, HINT1, HIRA, HIST1H3B, HIST1H3C, HIVEP3, HJURP, HJV, HLA-DMA, HLA-DMB, HLA-DPB1, HLA-DQB1-AS1, HMBS, HMCES, HMGA1, HMGN5, HNF4A-AS1, HNRNPA2B1, HNRNPH2,
HOMER1, HOMER2, HOXA7, HOXB3, HPCAL1, HPS4, HPX, HRK, HSD17B4, HSD17B6, HSD52, HSDL2, HSF2BP, HSP90AB1, HSP90B1, HSPA13, HSPA9, HSPBP1, HSPE1, HTATIP2, HTT, HUWE1, HYAL2, HYAL3, ICAM1,
IDH1, IDH3B, IDS, IFI16, IFI30, IFIT2, IFRD1, IFT74, IGF2BP3, IGKC, IGKV1D-8, IGKV5-2, IGLV3-10, IGLV3-16, IGLV3-25, IGLV3-27, IGLV3-6, IGLV7-43, IGLV7-46, IGLVI-68, IGSF9B, IKBKE, IKBKG, IL12A, IL12RB1,
IL15RA, IL16, IL18RAP, IL1A, IL1R1, IL1RAP, IL21R, IL2RA, IL4I1, IL6, IL6ST, IL7R, ILF2, INAFM1, INHBB, INO80, INPP5D, INPPL1, INSIG2, INTS6, INTS6-AS1, INTS9, INTU, IPCEF1, IPPK,
IQCF1, IQGAP2, IQGAP2-AS1, IRAG2, IRF2BP2, IRF5, IRF8, ISCA1, ISG20, IST1, ITFG1, ITGA3, ITGAL, ITGAX, ITGB1, ITGB3BP, ITGB7, ITGB8, ITPKB, ITPKC, ITPR1, IVNS1ABP, JADE2, JAG1, JAKMIP2,
JAML, JARID2-AS1, JDP2, JKAMP, JMJD1C, JPT1, JSRP1, KATNB1, KATNBL1, KBTBD11-OT1, KBTBD2, KCMF1, KCNA2, KCNK10, KCNK13, KCNK6, KCNMB4, KCNN3, KCTD1, KCTD12, KCTD15, KCTD20, KCTD21-AS1, KCTD9, KDM2A,
KDM2B, KDM3A, KDM6B, KDSR, KDSR-DT, KEAP1, KHDC4, KIAA0319, KIAA1143, KIAA1958, KIF15, KIF26A, KIR3DX1, KLC1, KLF6, KLHDC4, KLHL12, KLHL14, KLHL21, KLHL32, KLHL35, KLHL6, KLHL7, KLRK1, KMO,
KMT5A, KNSTRN, KNTC1, KPNA1, KPNA2, KPNA4, KPNA6, KPNB1, KRTAP4-2, KTN1, L3HYPDH, LACC1, LAMC1, LANCL2, LAPTM4B, LARGE1, LARP1, LARP4, LARP4B, LASP1, LBR, LCK, LCP1, LDHB, LDLRAD4,
LDLRAP1, LGALS8, LGALS8-AS1, LILRB4, LIMA1, LIMD1, LIME1, LIMS1, LIN54, LINC-PINT, LINC00426, LINC00467, LINC00528, LINC00667, LINC00877, LINC00964, LINC01010, LINC01089, LINC01132, LINC01149, LINC01215, LINC01258, LINC01270, LINC01275, LINC01287,
LINC01342, LINC01348, LINC01353, LINC01409, LINC01431, LINC01480, LINC01483, LINC01484, LINC01485, LINC01504, LINC01506, LINC01562, LINC01567, LINC01585, LINC01629, LINC01779, LINC01812, LINC01844, LINC01852, LINC01888, LINC02090, LINC02099, LINC02159, LINC02174, LINC02226,
LINC02265, LINC02288, LINC02321, LINC02391, LINC02532, LINC02541, LINC02550, LINC02561, LINC02608, LINC02642, LINC02683, LINC02709, LINC02846, LINC02863, LINC02870, LINC02898, LINC02901, LINC02909, LINC03015, LINC03016, LINC03034, LINC03062, LINC03146, LITAF, LLGL2,
LMBR1, LMBRD2, LMNA, LMTK2, LNC-LBCS, LNCATV, LOC100130357, LOC100130731, LOC100289230, LOC100419046, LOC100419318, LOC100652758, LOC100996437, LOC101927377, LOC101928893, LOC101928965, LOC101929566, LOC102723305, LOC102723413, LOC102723690, LOC105370777, LOC105371734, LOC105372295, LOC105374971, LOC105375743,
LOC105375903, LOC105375924, LOC107984377, LOC107986453, LOC124901449, LOC124902453, LOC124902888, LOC124902923, LOC124903372, LOC124904039, LOC124904478, LOC124904542, LOC124904795, LOC124905134, LOC124909376, LOC127814295, LOC388282, LOC645967, LONRF1, LOXL2, LOXL3, LPGAT1, LPP, LPXN, LRCH1,
LRCH4, LRIG1, LRP1, LRP1B, LRP2, LRPPRC, LRRC34, LRRC37B, LRRC4, LRRC45, LRRC57, LRRC58, LRRC8B, LRRFIP2, LRRK1, LRRK2, LSM14A, LTBP3, LTBP4, LUC7L, LUCAT1, LY9, LY96, LYN, LYST,
LZTFL1, MACC1, MACO1, MAD1L1, MAFG, MAK, MAL2, MALAT1, MALT1, MAN1A2, MANEAL, MAP1LC3B2, MAP2K5, MAP2K5-DT, MAP3K11, MAP3K8, MAP4K2, MAP4K3-DT, MAPK10, MAPK12, MAPK1IP1L, MAPK6, MAPK6-DT, MAPKAPK3, MAPRE2,
MARCHF1, MARCHF6, MARCHF8, MARVELD1, MAST2, MAT2A, MBIP, MBP, MCCC1, MCEE, MCM5, MCM9, MCMBP, MCPH1, MCUB, MDC1, MDFIC, MDM2, MDS2, MED15, MED20, MED27, MED8, MED9, MEF2C,
MEGF11, MEIS1, MELTF, MEMO1, MEPCE, MESD, METTL13, METTL25, METTL3, METTL9, MEX3B, MFSD11, MGAT4B, MGAT5, MGLL, MGME1, MGST3, MIA2, MICAL2, MICAL3, MICU3, MIDN, MILIP, MILR1, MIMS1,
MIOS, MIR106B, MIR1224, MIR1245B, MIR142HG, MIR155HG, MIR193BHG, MIR200CHG, MIR22HG, MIR25, MIR3124, MIR3142HG, MIR3143, MIR3155A, MIR3190, MIR3198-1, MIR320C1, MIR325HG, MIR3621, MIR3662, MIR3680-1, MIR3681HG, MIR3926-2, MIR3945HG, MIR4269,
MIR4281, MIR4434, MIR4435-1, MIR4435-2, MIR4435-2HG, MIR4439, MIR4458HG, MIR4512, MIR4531, MIR4638, MIR4645, MIR4710, MIR4727, MIR5087, MIR5094, MIR5188, MIR5194, MIR548AW, MIR548H3, MIR567, MIR5696, MIR5700, MIR5787, MIR6515, MIR6774,
MIR7848, MIR93, MKKS, MKLN1, MLH1, MLKL, MLLT1, MME, MMP9, MMS19, MNS1, MNT, MOB3A, MON1B, MOSPD3, MPC2, MPEG1, MPZ, MRO, MROH8, MRPL1, MRPL17, MRPL32, MRPL46, MRPL47,
MRPL49, MRPS11, MRPS21, MRPS22, MRPS23, MRTFA, MS4A1, MS4A14, MS4A5, MS4A7, MSANTD3, MSH3, MSH6, MSR1, MSRB1, MT2A, MTAP, MTCL2, MTCO3P47, MTHFD1L, MTHFD2L, MTIF3, MTMR2, MTMR4, MTND5P23,
MTREX, MTTP, MUC12-AS1, MX1, MXI1, MYB, MYEOV, MYG1, MYG1-AS1, MYH11, MYH9, MYL12A, MYL6B, NAA35, NAA38, NAA80, NABP1, NADSYN1, NANOS3, NAP1L2, NAP1L4, NAT10, NAXD-AS1, NBEAP2, NBN,
NBR1, NCBP2, NCBP2AS2, NCF2, NCKAP1L, NCKIPSD, NCLN, NCOA4, NCOR1, NDRG4, NDUFA6, NDUFA6-DT, NDUFAB1, NDUFAF4, NDUFAF6, NDUFAF8, NDUFB1, NDUFB5, NDUFB9, NDUFS2, NDUFS6, NEAT1, NECAP1, NEDD4L, NEDD9,
NEIL3, NEK6, NELFA, NELFE, NEPRO-AS1, NEUROG2-AS1, NFAT5, NFATC1, NFE2L1, NFE2L2, NFE2L3, NFIC, NFKBIA, NFKBIL1, NFKBIZ, NGLY1, NIBAN2, NINJ1, NINJ2, NIPAL3, NIT2, NKIRAS1, NLRC3, NLRC5, NLRP1,
NME7, NMI, NMRAL2P, NOCT, NOL11, NOL3, NOL8, NOP2, NORAD, NPLOC4, NPPC, NQO1, NQO1-DT, NQO2, NQO2-AS1, NR1I2, NR2C1, NR3C2, NR4A3, NR6A1, NRAS, NRDC, NRROS, NSMAF, NSMCE3,
NT5C2, NT5C3A, NUB1, NUBPL, NUDT11, NUDT5, NUF2, NUMBL, NUP133, NUP210, NUP35, NUP37, NUP43, NUSAP1, NVL, NXF1, NXPE3, OAS1, OAT, ODR4, OGDH, OGFOD2, OGFRL1, OGT, OIP5,
OPN3, ORC3, OSBPL10, OSER1, OSER1-DT, OSGIN1, OST4, OTUD4, OTUD5, OTUD6B, OTUD6B-AS1, OXNAD1, OXR1, OXSM, P2RX6, P2RY6, P4HTM, PA2G4, PABIR3, PACSIN1, PADI4, PAFAH1B1, PAGR1, PALLD, PAOX,
PARN, PARP12, PARP14, PARPBP, PARVB, PCBP1-AS1, PCDH12, PCDH9, PCDHGC3, PCED1B, PCED1B-AS1, PCGF3-AS1, PCGF5, PCMT1, PCNP, PCNX3, PCSK7, PCYOX1L, PCYT1A, PDCD1, PDCD1LG2, PDCL, PDE4A, PDGFA, PDGFD,
PDGFRB, PDXK, PDZRN4, PEF1, PER1, PEX3, PFDN4, PFKFB3-AS1, PFKM, PFN1, PGAP1, PGD, PGK1, PHC3, PHF11, PHF23, PHF5A, PHIP, PHKB, PHTF1, PHTF2, PI4KA, PIAS2, PIGB, PIGX,
PIK3CD, PIK3CD-AS2, PIK3CG, PIK3R1, PIK3R5, PIKFYVE, PIM2, PIP4K2C, PIP5K1B, PIP5KL1, PIPOX, PIR, PISD, PITRM1, PIWIL2, PKD1L2, PKHD1L1, PKM, PLA2G6, PLA2R1, PLAA, PLCXD2, PLD3, PLEK, PLEKHA2,
PLEKHB2, PLEKHG1, PLEKHG5, PLEKHM1, PLGRKT, PLK1, PLK3, PLPP3, PLRG1, PLXDC1, PLXNC1, PLXND1, PNKD, POC5, POLB, POLDIP3, POLE, POLH, POLM, POLR1A, POLR1G, POLR3F, POMP, POP1, POP4,
POT1, POU2AF1, POU2F1, POU6F1, POU6F2, PPCDC, PPIG, PPIP5K2, PPP1CB, PPP1R13L, PPP1R14B, PPP1R14B-AS1, PPP1R14D, PPP1R15A, PPP1R3E, PPP2R2A, PPP2R3C, PPP2R5B, PPP2R5C, PPP3R1, PRDM1, PRDM10, PRDM15, PRDM2, PRDX1,
PRDX5, PRH1, PRH1-PRR4, PRICKLE1, PRIM1, PRKAB1, PRKAB2, PRKAG2, PRKAR2B, PRKCB, PRKCI, PRKD2, PRKD3, PRKY, PRMT1, PRND, PRORP, PRPF19, PRPF38A, PRPF40B, PRPSAP1, PRR14, PRR29-AS1, PRR3, PRR4,
PRR5, PRR5-ARHGAP8, PRR5L, PRR7, PRSS2, PRXL2C, PSAP, PSD3, PSMA1, PSMA2, PSMA4, PSMA5, PSMA6, PSMA7, PSMB1, PSMB4, PSMB5, PSMB6, PSMB7, PSMC1, PSMC2, PSMC3, PSMC5, PSMC6, PSMD11,
PSMD12, PSMD14, PSMD14-DT, PSMD3, PSMD4, PSMD5, PSMD7, PSMD7-DT, PSMD9, PTCH1, PTGES3, PTK2, PTK7, PTMA, PTOV1, PTOV1-AS1, PTP4A1, PTP4A2, PTPN12, PTPN18, PTPN23, PTPN23-DT, PTPN6, PTPRG, PTTG1IP,
PURB, PURG, PXN-AS1, PXT1, PYGB, PYGO2, PYHIN1, PYM1, QTMAN, R3HCC1, RAB30, RAB30-DT, RAB35, RAB39B, RAB40C, RAB5IF, RABAC1, RABEP2, RABGAP1L, RABGGTB, RAC3, RACGAP1, RACK1, RAD23B, RAD51AP1,
RAD9A, RANBP2, RANGAP1, RAP1GAP2, RAPGEF1, RARS2, RASAL3, RASGEF1B, RASGRP2, RASSF2, RASSF6, RBBP5, RBBP7, RBKS, RBM25, RBM27, RBM27-POU4F3, RBM28, RBM47, RBM4B, RBM7, RBPJ, RCBTB1, RCBTB2, RDH13,
RECQL5, RELA, REM1, REPS1, RERE, RESF1, REV3L, REX1BD, RFESD, RFFL, RFTN1, RGS1, RGS20, RGS3, RGS5, RGS9, RHBDD3, RHBDF1, RHBDF2, RHCE, RHEB, RHOF, RHOG, RHOH, RHOQ,
RHOXF1-AS1, RICTOR, RIDA, RIMKLA, RIOK2, RLIM, RMC1, RMI2, RMP64, RN7SK, RN7SKP110, RN7SKP114, RN7SKP123, RN7SKP175, RN7SL174P, RN7SL328P, RN7SL36P, RN7SL371P, RN7SL38P, RN7SL473P, RN7SL692P, RNA5SP122, RNA5SP152, RNA5SP493, RNA5SP95,
RNASEK, RNASEK-C17orf49, RND1, RNF10, RNF11, RNF125, RNF145, RNF149, RNF157, RNF166, RNF187, RNF40, RNMT, RNPEPL1, RNU1-19P, RNU2-17P, RNU4-75P, RNU5A-8P, RNU5D-1, RNU6-1, RNU6-107P, RNU6-117P, RNU6-1262P, RNU6-1300P, RNU6-2,
RNU6-535P, RNU6-8, RNU6-918P, RNU6ATAC16P, RNU6ATAC32P, RNU7-1, RNU7-27P, RNVU1-15, ROCK2, ROM1, ROR1-AS1, RPAP3, RPL13A, RPL27, RPL27A, RPL3, RPL31P29, RPL32P3, RPL5P24, RPLP0, RPN2, RPP14, RPRD1B, RPS15AP29, RPS19,
RPS20, RPS26, RPS3AP18, RPS6KA1, RPS8, RPSA, RPUSD2, RRAGC-DT, RRM1, RRM2, RSAD2, RSRC1, RTCA, RTF2, RTN4, RTN4RL2, RUBCN, RUBCNL, RUFY1, S100A2, S100Z, S1PR2, SACK1G, SAMD11, SAMD13,
SAMSN1, SAP30BP, SARAF, SATB1, SBNO1, SCAF11, SCAF4, SCAND1, SCARNA16, SCFD2, SCIMP, SCML4, SDCBP2-AS1, SDHAF3, SDK2, SDS, SEC14L1, SEC22C, SEC24A, SEC24C, SEC61B, SECISBP2, SEL1L3, SELENOK, SELPLG,
SEM1, SEMA3F, SEMA4B, SEMA4D, SENCR, SEPTIN2, SEPTIN7P13, SEPTIN9, SERP1, SET, SETD1A, SETP11, SETX, SEZ6, SF3B5, SF3B6, SFT2D3, SFXN5, SGK1, SGK3, SGMS1, SH2B3, SH2D3C, SH2D6, SH3BP1,
SH3BP5, SH3BP5L, SH3TC1, SHARPIN, SHC1, SHISA5, SHKBP1, SHLD1, SHLD2, SIAH2, SIKE1, SIX4, SKIC2, SKIL, SKOR1-AS1, SKP1, SKP2, SLA, SLA2, SLC12A2, SLC12A2-DT, SLC12A6, SLC12A8, SLC16A3, SLC16A6,
SLC18B1, SLC1A1, SLC1A4, SLC1A5, SLC20A2, SLC22A23, SLC25A15, SLC25A16, SLC25A22, SLC25A39, SLC25A45, SLC26A1, SLC26A11, SLC26A4, SLC2A1, SLC2A5, SLC35E1, SLC35H1, SLC36A4, SLC38A10, SLC38A4-AS1, SLC38A6, SLC38A9, SLC39A8, SLC3A2,
SLC41A2, SLC45A4, SLC5A10, SLC6A6, SLC7A11, SLC7A7, SLCO2B1, SLCO3A1, SLFN13, SLMAP, SLTM, SLX4IP, SMAD1, SMAD7, SMAP2, SMARCA2, SMARCAD1, SMARCAD1-DT, SMARCC1, SMARCD3, SMIM14, SMIM14-DT, SMIM20, SMIM36, SMIM9,
SMNP, SNAP29, SNAPC5, SND1, SNHG20, SNHG29, SNORA26, SNORA33, SNORA37, SNORA80B, SNORD100, SNORD12, SNORD12B, SNORD32A, SNORD3J, SNORD45C, SNORD46, SNORD54, SNORD55, SNORD95, SNRPD3, SNTG2, SNX10, SNX14, SNX24,
SNX25P1, SNX5, SNX8, SOCS3, SOCS7, SOD1, SORBS2-AS1, SORBS3, SORL1, SOS1, SP140, SPAG1, SPAG5, SPART, SPART-AS1, SPATA13, SPATA17, SPATA2, SPATA24, SPATA4, SPECC1, SPECC1-DT, SPHK1, SPINT1, SPNS2,
SPPL2A, SPRED2, SPRTN, SPRY4, SPRYD4, SPTY2D1, SQSTM1, SRC, SRD5A3, SREK1IP1, SRGAP1, SRGN, SRI, SRPK1, SRSF10, SRSF2, SRXN1, SS18, SS18L1, SS18L2, SSNA1, SSUH2, ST3GAL1, ST3GAL6, ST6GAL1,
STARD10, STAT1, STAT3, STAT4, STAT4-AS1, STAT6, STIM1, STK16, STK17A, STK17B, STK40, STPG1, STRN4, STS, STX1A, STXBP1, STXBP5-AS1, STXBP5L, STYK1, SUFU, SULT1A1, SULT1A2, SUN1, SUPT3H, SUPT4H1,
SVIL, SYK, SYMPK, SYNE2, SYNGR3, SYNRG, SYT17, SYTL1, SYTL3, SYVN1, SZT2, TAB2, TACC1, TACR2, TADA1, TAF11, TAF1D, TAF6L, TARBP1, TATDN1, TATDN3, TAX1BP1-AS1, TBC1D1, TBC1D10A, TBC1D15,
TBC1D16, TBC1D17, TBC1D19, TBC1D22A, TBC1D8-AS1, TBCD, TBILA, TBK1, TBL1X, TBL1XR1, TBX20, TBXAS1, TCF3, TCF4, TCF7, TCF7L2, TCP11L1, TCTN1, TDH, TDP1, TEC, TECPR2, TENT4A, TEPSIN, TET3,
TEX19, TEX38, TFAP4, TFE3, TFEB, TFIP11, TFIP11-DT, TG, TGFBR2, TGIF1, TGOLN2, THADA, THAP2, THAP4, THAP8, THAP9, THBS4, THEM6, THOC1, THUMPD3-AS1, TIALD, TIMMDC1, TIPIN, TJP2, TK2,
TKT, TLCD1, TLCD3A, TLK2, TLN2, TLR1, TLR10, TLR4, TLR6, TM2D2, TM7SF3, TMCC2, TMED4, TMED5, TMEFF2, TMEM102, TMEM123, TMEM130, TMEM132B, TMEM140, TMEM154, TMEM156, TMEM18, TMEM198B, TMEM209,
TMEM218, TMEM243, TMEM245, TMEM248, TMEM259, TMEM37, TMEM41B, TMEM94, TMEM97P1, TMSB4X, TMT1A, TMUB2, TMX3, TNFAIP8, TNFRSF10A, TNFRSF10A-DT, TNFRSF10B-AS1, TNFRSF17, TNFSF14, TNFSF18, TNFSF8, TNFSF9, TNIP1, TNIP2, TNK2,
TNKS, TNPO1, TNRC18, TNRC6A, TNRC6B, TNS3, TOMM40L, TOMM5, TOMM6, TOP1MT, TOR3A, TPCN2, TPGS1, TPM4, TPR, TPRG1, TPT1, TRABD, TRAJ47, TRAJ5, TRAJ61, TRAJ7, TRAK1, TRANK1, TRAPPC2,
TRAV36DV7, TRBV27, TRBV29-1, TRCR1, TRD-AS1, TRERF1, TREX1, TRIB3, TRIM2, TRIM22, TRIM27, TRIM37, TRIM38, TRIM41, TRIM47, TRIM69, TRIM8, TRIP10, TRIP6, TRMT1, TRMT10A, TRMT112, TRMT5, TRMT61B, TRPC1,
TRPV2, TSC1, TSC22D1, TSC22D2, TSG101, TSLIG3B, TSLIG3C, TSPAN10, TSPAN13, TSPYL1, TTC1, TTC21A, TTC22, TTC28-AS1, TTC39A, TTC41P, TTC6, TTC9, TTI1, TTLL1, TUBA1B, TUBA1C, TUBA3FP, TUBA4A, TUBA4B,
TUBB3, TUBB4A, TUBGCP3, TUT7, TVP23A, TWF1, TXLNB, TXLNGY, TXN, TXNDC11, TXNDC9, TXNIP, TXNL1, TXNRD1, U2SURP, U62631.1, UBA5, UBA6, UBA6-DT, UBAC2, UBALD2, UBAP2, UBC, UBE2A, UBE2K,
UBE2Q2, UBE2Q2P2, UBE2V1, UBE4A, UBLCP1, UBQLN1, UBQLN1-AS1, UBQLN2, UBXN2A, UCHL1, UCHL1-DT, UCHL3, UCKL1, UGT8, UHRF2, UIMC1, ULK2, ULK4, UMODL1, UNC45A, UNC79, UNC93B5, UNKL, UQCC4, UQCRC2,
USP10, USP14, USP31, USP32, USP36, USP38, USP38-DT, USP48, USP49, USP7, UST, UTP25, VAV1, VCP, VCPKMT, VDR, VEGFA, VEZT, VIM, VIM-AS1, VMP1, VNN1, VPS13C, VPS25, VPS35L,
VTRNA1-1, VTRNA1-3, VWA5A, VWA5B2, VWA7, WDFY4, WDR1, WDR19, WDR36, WDR41, WDR53, WDR74, WDR81, WEE1, WIPF1, WNK2, WRAP53, WRN, WWP1-AS1, XPNPEP1, XPO5, XPOT, XXYLT1-AS2, XYLT1, YARS1,
YBX3, YES1, YPEL5, YTHDF2, YWHAG, YY1AP1, Y_RNA, Z82244.1, Z82244.2, Z99943.1, ZBED5, ZBED5-AS1, ZBED6, ZBP1, ZBTB10, ZBTB18, ZBTB26, ZBTB32, ZBTB35, ZBTB38, ZBTB4, ZBTB5, ZC2HC1C, ZC3H11A, ZC3H12D,
ZC3H14, ZC3H3, ZC3HAV1, ZCCHC7, ZCCHC8, ZCWPW1, ZEB2, ZEB2-AS1, ZFAND2A, ZFAND2A-DT, ZFAND5, ZFAS1, ZFP36L1, ZFYVE16, ZFYVE26, ZHX2, ZMIZ1, ZMYND8, ZNF165, ZNF175, ZNF18, ZNF184, ZNF202, ZNF219, ZNF222,
ZNF233, ZNF260, ZNF3, ZNF326, ZNF335, ZNF350, ZNF426, ZNF426-DT, ZNF43, ZNF460, ZNF484, ZNF516, ZNF516-DT, ZNF580, ZNF581, ZNF583, ZNF587B, ZNF592, ZNF593, ZNF613, ZNF621, ZNF667, ZNF667-AS1, ZNF699, ZNF700,
ZNF740, ZNF770, ZNF771, ZNF786, ZNF821, ZNF830, ZNF839, ZNRD2, ZPBP2, ZPR1, ZRSR2, ZSCAN16-AS1, ZSCAN2, ZSCAN31, ZSWIM7
